Transcription factor: LHX2 (LIM homeobox 2)
Species: Homo sapiens
Database: ChEA3 tissue library, lung
Content: genes co-expressed with the factor in samples of this tissue

Co-expressed genes (300):
C1QL4, WDR62, PRDM13, LHFPL4, CDCA8, MCM7, INCENP, HOXD9, KIFC1, TIMELESS, SULT4A1, TYMS, FANCG, PHF21B, UBE2S, DLX1, NCAPG2, TEDC2, APLP1, NUCLEOLIN, MCM3, B4GALNT1, C2CD4C, UHRF1, FANCA,
ESPL1, DLL3, RAD54L, MSH2, CTPS1, MYBL2, KIF18B, RFC5, MCM10, THOP1, RIPPLY2, NCAPH, HJURP, PLK1, MELK, CBX1, CAMK2N2, FBL, BUB1, CDC45, SGTA, GBX2, INA, CDCA3, UBE2T,
BRME1, DNMT1, ORC1, GATA4, NCAPD2, NCAPD3, LIG1, CLSPN, TRIM9, HNRNPAB, TICRR, RP11-22B23.1, EZH2, SCML2, CHAF1A, GPRIN1, SART3, NOP2, HOXD11, TPX2, MCIDAS, BEX1, HOXD3, EXO1, CDCA2,
RAD51AP1, MSH6, TROAP, ADAM11, KCNQ2, ASPHD1, PTBP1, GTSE1, DNAJC11, KREMEN2, SMARCD1, UNG, TMEM179, TWNK, POLD1, EPOP, SNRPA, CAD, BUB1B, DDX46, DHX37, PKMYT1, NONO, DDN, CDC20,
GAPDH, FEV, ADRA2C, POLE, XPO5, POLR2D, DBF4B, SPAG5, SEZ6L, RRM2, ERCC6L, KIF4A, NOLC1, TUBG1, XRCC3, CDC25A, AKIRIN1, SMG9, ISYNA1, SMC1A, MCM2, CCDC137, CDCA5, DDX27, QSOX2,
UBTF, MYO19, CENPO, MCM4, VAX2, CIP2A, NKX2-5, FOXM1, CDK8, ALYREF, BLM, GAL3ST3, KIF2C, KIF22, HNRNPUL1, KPNA2, TUBB, WT1, LRPPRC, DTL, PPAT, TEDC1, C1QL1, SLC5A6, U2AF2,
LMNB2, PUS7, MYBBP1A, HNRNPM, CDT1, SACK1D, NMT1, ZWINT, FSD1, NUF2, DLX2, NRG2, RACGAP1, AURKB, TRAIP, TFAP2A, CARMIL3, RFC3, SH3GL2, NASP, IGF2BP1, PAICS, PSMD1, DDX11, TCOF1,
TRIM28, NOC2L, E2F3, USP5, CEP85, TRAP1, PELP1, AC006486.9, ODF2, REXO4, PUS1, PRIM1, MTCL3, PAQR4, PPAN, ARHGAP11A, RCC1, CDK11B, HNRNPA2B1, GSTM3P1, ADAM22, ILF3, TMEM201, KIF5A, UTP14A,
NUSAP1, SF3A2, TRIM37, FOXO1B, ABCF1, SCAMP5, FOXL2, DDX31, SMPD4, CBX2, MAP3K14, PDCD11, RAD54B, HROB, UBA2, DTX1, NDOR1, FKBP4, WDR4, ASF1B, SNAP25, TOMM40, ANAPC7, POLA1, ISL2,
PTMS, SRRT, SYP, SLC25A13, POLR1A, PPM1E, KCNG3, SPDL1, SLC10A4, CDK5R2, CLUH, TBX20, FZR1, CPSF4, GPHN, CCT3, PRMT1, SNRNP200, CKS1B, ANP32E, BYSL, PKN3, RPRML, ERI3, SUPT16H,
DCAF15, CENPV, AC005307.3, IQGAP3, ARHGEF39, PARP1, EIF5A, SAMD1, SMG5, PPME1, MPP2, KIF26A, ACTL6B, NDUFS5, PSRC1, UNC13A, PPM1G, SAFB, PODXL2, CCNB2, DBF4, CDC6, LDHB, PRPF19, PAK4,
ZNF282, TEAD4, FBXO5, DLGAP5, BARHL2, CDH22, NEMP1, USP39, CHD5, VARS1, PPP5C, TAF15, CHERP, ANKRD63, FANCI, LAS1L, ATXN7L2, BRSK2, CERS1, POC1A, DIAPH3, UBE2C, CHTF18, CKAP5, CATSPERQ
